# complement component C1 complex

Organism: Sus scrofa
Source: Gene Ontology annotations
Aspect: cellular component
Evidence codes: IBA biological aspect of ancestor; IEA electronic annotation; ISS sequence or structural similarity

A protein complex composed of six subunits of C1q, each formed of the three homologous polypeptide chains C1QA, C1QB, and C1QB, and tetramer of two C1QR and two C1QS polypeptide chains.

Genes annotated directly (3):
- C1QA (complement C1q A chain): part of, IBA; IEA; ISS
- C1QC (complement C1q C chain): part of, IBA; IEA
- C1S (complement C1s): part of, IEA

Identifier: GO:0005602
Parent terms: is a extracellular protein-containing complex
